Organism: Homo sapiens
Source: miEAA, NPInter mature

microRNAs (44):
hsa-miR-1179 hsa-miR-124-3p hsa-miR-125a-3p hsa-miR-125b-1-3p hsa-miR-1264 hsa-miR-130a-3p hsa-miR-130b-3p hsa-miR-141-3p hsa-miR-146a-3p hsa-miR-146b-3p hsa-miR-148a-3p hsa-miR-148b-3p hsa-miR-152-3p hsa-miR-1909-3p hsa-miR-1913 hsa-miR-199a-5p hsa-miR-199b-5p hsa-miR-204-5p hsa-miR-211-5p hsa-miR-212-5p hsa-miR-28-3p hsa-miR-301a-3p hsa-miR-301b-3p hsa-miR-3129-5p hsa-miR-3139
hsa-miR-3156-5p hsa-miR-3180-3p hsa-miR-324-3p hsa-miR-329-3p hsa-miR-335-3p hsa-miR-362-5p hsa-miR-3666 hsa-miR-377-3p hsa-miR-4295 hsa-miR-4319 hsa-miR-454-3p hsa-miR-488-3p hsa-miR-491-3p hsa-miR-506-3p hsa-miR-589-3p hsa-miR-661 hsa-miR-7-2-3p hsa-miR-7153-5p hsa-miR-9-5p

microRNA set: GGA2
